nucleoside transmembrane transport
Xenopus laevis, Gene Ontology annotations

The directed movement of nucleoside across a membrane.

Identifier: GO:1901642
Synonyms: nucleoside membrane transport
Parent terms: is a nucleoside transport; is a transmembrane transport
Aspect: biological process
Evidence codes: IEA electronic annotation

Genes annotated directly: acts upstream of or within, IEA (7):
slc28a1.L, slc28a3.L, slc29a1.L, slc29a1.S, slc29a2.L, slc29a3.L, slc29a3.S
